Gene list: cuneus, right, striate
Species: Homo sapiens
Database: Harmonizome dataset Allen Brain Atlas Adult Human Brain Tissue Gene Expression Profiles
Set type: tissue
Association: gene-tissue associations by differential expression of gene across tissues
Measurement: gene expression by microarray

High expression (815):
MAST4, SIRT5, CNTN5, FAM13B, FAM24A, VCX, TENM2, PLAGL1, ZNF641, SLC25A12, KCNT1, LRRC28, BMP8B, VCX2, MRPL33, LYSMD4, SPAG4, SCN1B, GOLGA8CP, VSTM2A, CNNM1, BICDL1, EDNRA, ANKS1A, STKLD1,
MEF2A, RAD51C, PEX5, IGFL4, DPT, PARM1, TUBGCP5, SPIRE1, TRMT2B, BMP8A, SGCG, SEPHS2, ATP2B2, HPSE, DPP8, CORO6, DTX2P1-UPK3BP1-PMS2P11, NPHP4, SSBP3, SACK1D, FGF18, MAP3K13, GGA3, PXDNL, USF2,
CAMTA2, EIF4A2, SV2A, LRRK2, TRIM44, STOX2, ZNF358, PPL, ITGA11, ZBTB21, TCOF1, DIP2A, DUSP7, KIF15, CCL1, NUDT6, LMTK2, KCNA2, LAG3, CCDC7, VIPR2, DUSP8, UVRAG, LITATS1, HDAC4,
MGC16025, POTEF, PDIA5, VSTM1, JDP2, PXYLP1, ACTR5, CHGA, N4BP2L1, SUGP2, FLJ45513, PPP2R2C, SKIDA1, MIR31HG, P4HTM, TPTE2P6, MOK, PCDH7, CNST, SLC44A5, UBL7, PTGR3, MDN1, MATN4, ZFYVE27,
PMS2P4, CHST10, SEMA7A, PCDHB10, CYTH3, AKAP7, LOC441601, LMOD3, LAMA3, CTSE, AARS1, ASB13, SLC12A5, TNNI3K, IDE, HIRIP3, GK3, ANAPC4, CRHR2, CENPBD1P, CDK10, SRL, SYCP2, NCKIPSD, MAT2B,
FAM86DP, POU6F1, JAK2, IGFBP2, DNAJC5G, BID, MFHAS1, SLC25A37, ENTPD4, SLC35E1, DCLRE1A, ANKH, TRERF1, SCN1A, MARS1, AFAP1-AS1, DLG5, ZBTB11, MRPS30, TRAF7, PPARD, EEPD1, ENTREP2, UBQLN4, CEP63,
GRHL2, PPP3CC, EXTL2, GOLGA6L1, MNT, RNF121, KREMEN1, SORL1, PCDH11X, PMS2P1, DIP2C, PRDM15, EVL, CUX1, TTC28, SRP68, TACC1, ARHGEF18, ZNF839, STARD10, GPR161, RNF157, SLC29A1, CEMIP, RPUSD1,
IMPA1, SCRT1, RHBDL3, SLC39A14, VWA2, ETV4, ATF2, PRH2, CRCP, LOC652276, ZBTB7A, DRP2, BTBD6, MDH1B, GSAP, POMZP3, POU6F2, WDR4, GATAD2B, TRPC3, OXGR1, TSPAN13, CYTH2, BEAN1, PELI3,
SERTAD4, MKNK1, GOLGA6L9, CDC42EP3, LOC100294362, MARCHF11, CSTF2T, SLC24A4, DHX35, OLFML2A, ZNF557, ARL2BP, CAMK2G, GABRG3, EMILIN3, ANKRD16, PTGIS, PTCHD4, JAKMIP2, ANKRD18DP, PIGL, YARS1, TAF15, FOXO3, MYBBP1A,
ZYX, KIF5A, KBTBD12, IPO5, GTF3A, NDUFC1, XPO5, PLEKHM2, NFIC, OR2AK2, TPRXL, CCSAP, NIM1K, SPAG6, STAC2, ABHD17A, CRLS1, CCDC47, UBP1, PAPSS2, NECAB3, RASD2, MOGAT1, RMC1, RCN3,
CEP152, GPCPD1, TUBGCP4, GOLGA2P3Y, SLC24A2, RHOV, KY, TICAM1, MRPL16, GK, PRDM8, STRADA, AMMECR1, MCF2L2, UBE2Q2P1, STX8, IMPA2, LINC01102, GOLGA8O, ZMYND8, PKD2L2, PPP2R2B, RAB40C, GABRB2, SLC38A11,
SOCS2, SSX2IP, PLEKHH2, RAB40AL, CD177, PTPRN, MTDH, LOC200726, ATP1A4, KCNH4, NAPEPLD, BRINP3, MOCS3, ASPNAT, SMUG1, UNC13B, LTO1, UBA5, FSTL1, BRINP1, GPR21, MOAP1, OSBP2, MYL3, SEPTIN7P2,
FBLN7, TBX1, ALKBH8, PTTG3P, CEACAM7, CACNG7, RAD52, BRSK1, SCG5, NR2F1, NLRP3, DPY19L2, MIR9-3HG, RBM19, TTC39C, ACP1, RPL23AP64, MRS2, PGAP3, TRIM54, STXBP1, MDH1, PKNOX2, EEF2, LRRC43,
PRPF40B, CNTNAP5, ACSL6, SNRPN, MAPKAPK5, PTPRD, STRBP, PRMT8, MBD3, SLITRK3, ACVR1B, SEC24C, SMIM12, ARMCX4, PCDH11Y, NR3C2, PPP2R5D, RRAGA, JAM2, ARL4C, SLC6A17, PES1, PICK1, HR, AHSA1,
ZBTB43, TAS2R9, LINC01011, RGS7, LIN54, SLC12A8, DEFB130A, TC2N, BIN3, SLC4A9, SPTSSB, LOC389332, LRRC23, MIAT, LINC00515, CTNNAL1, ATP8B1, SEMA5B, SLC25A52, LHFPL4, ZNFX1, ACIN1, SPIN1, TMEM121, RASA3,
RORB, BTBD8, LOC154761, JAG2, OGFR, SNED1, PDP1, CLOCK, SPINK2, CDRT15P3, EYA4, EMX1, PRINS, CLASP2, NAP1L2, EIF4E1B, CDC37, KRABD3, CDYL, PRMT7, ACSBG2, PHYH, PGAM1P8, ATP6V0A1, EOLA2-DT,
FOXP1, NBEA, CIZ1, HECW1, GABRA1, PDZRN3, SLC25A36, RABGAP1, USP19, PHF21B, CCER2, ACSL3, PCNT, ROR2, STX6, INTS4P1, BHLHE40, SLC25A25, IL7R, PREPL, CCDC146, FGF13, FAM20C, ETV6, ECM1,
UBE2D1, CPLX1, NTNG1, BRD3, ISY1, ZBTB7C, HIVEP2, SEMA6D, NCALD, ZSCAN31, MYO19, GREB1, TMEM132D, TAFA2, TMEM86B, ATP13A3, NDUFS1, OR6N1, NAT9, STAT4, NAGPA, EEF1A2, COXFA4, ATP2B3, ST3GAL6,
RASGRF1, CUX2, AP1S3, SDR16C5, TCEAL2, AMIGO1, DNAJA3, NLGN2, LUZP1, IL6R, MIR600HG, TRIM25, VESTAR, GMPR2, DAXX, PLCXD1, SPEG, ITGB3, EGR1, ELL2, TRIM37, DHX33, NGRN, GTPBP6, VPS4A,
LRP5L, OR2L2, POLR1B, ANKRD62, ADAMTS13, OSBPL6, ARFGAP1, NEGR1, IP6K1, TAF13, SDHAF4, MSRB3, KCNIP2, ATP5PD, DDX24, PPP5C, ZNF135, ZNF322, DTWD2, FECH, P2RX6, PRKCA, GTF2A1, RIMS4, CFAP46,
SOSTDC1, MAFB, OPRL1, FASTKD1, WDPCP, AOPEP, LARP1B, NAALAD2, LOC100287015, SLC5A6, CARD9, CFAP92, OR3A2, NT5C3B, ANO1, DPY19L2P2, PMS2P2, XXYLT1, ELFN1, PTTG1, MTFP1, CMYA5, LOC284441, CYFIP1, MAD1L1,
GFRA2, SETD7, TMEM14B, MTUS2, CAMK1, C17orf75, ANKRD34C, TRAPPC12, ZC3H7B, BCAS4, KIF27, ENPP5, PRADC1, PRRT3, SH3RF2, FAM238C, ITSN1, NDUFAF5, DTL, ARHGAP32, PELP1, DPP4, RTN2, GLRB, PITPNM1,
PNKD, SULT4A1, METTL16, ITPA, BSG, DNA2, SYT6, CARS1, GLS2, MAD2L1, MICU3, RNF6, CITED4, DCBLD2, TBR1, MEX3B, GABRG2, KRTDAP, SLC25A16, CRELD1, LINC01347, NELFB, ZFYVE9, FOCAD, ZNF513,
GCNT4, ZNF780B, CLCN4, PRR16, STIM2, LOC401805, UGCG, PANX2, LINC02694, STS, ESRRG, TRHDE, SAMD12, TCEAL4, STARD5, INSM2, DYNC2H1, URGCP, NR1D1, UCHL5, CAB39L, CCNO, CCNB1IP1, NDUFS4, AMPD2,
CCL18, TMEM223, NT5M, GRIN1, FAM95B1, RNASEH1, TNFAIP1, PCDHB14, PDZD4, LOC440084, CFAP418, PTTG2, PIGX, RTKN2, PTGS1, GPR61, SLC38A7, PI4KAP2, MAN1C1, TRAP1, SRPK1, SCN5A, TIAM2, ZNF385B, FAM185A,
NFAT5, YTHDC2, EFNA5, GCC2, C1orf159, GDPD1, CUL1, NDUFB5, STMN1, CSMD2, DCAF8, TBC1D30, TRAF5, MBLAC1, UTP3, GART, ZMAT4, OPRD1, ATP2A2, RACGAP1, FLJ21408, PSAP, ZSCAN12, KCNJ9, LOC440895,
CAMTA1, ICA1, CS, GP6, HECW2, CCDC178, UBE2W, MFSD6L, SCUBE1, KCNK12, REEP2, SLC30A7, NCEH1, ATP5MK, RAD54B, HES6, CYRIB, NIPAL2, PHTF2, SPDYE2B, ODAD2, VAV3, COL5A1, BRD9, TAF4B,
OXCT2, ART3, ATG2B, HSFX1, ARMCX5, ADCY1, ULK4, EHD2, KIF5C, RAB3A, RBFOX1, LEPROTL1, EHD3, AGRN, IQSEC1, B4GALNT3, PHAX, NME5, IL1RAP, METTL2B, RBFOX2, ASXL1, LOC728637, RAI1, PDS5B,
CDS1, PGK1, NDUFA1, ATP5F1A, ADCY3, TSC22D1, PGD, DNMT3A, PTCD1, FKBP8, BMERB1, TECPR1, TMEM38A, SUMO1P1, CACNA1D, ABCB9, SULT1A3, CDKL1, CACNB4, CTAGE6, TMEM215, STPG1, FBXO45, EHMT2, NPBWR2,
IFT172, LDB1, LOC646719, ATG16L1, MCOLN1, SMPD3, RUSC1, NCOR2, ARMC1, SIRAL2, KDM1A, NOP2, GALR1, CHCHD7, LOC727799, SLC45A4, AMBRA1, AKAP10, DPY19L2P3, SH3BP5L, NPLOC4, BNIP1, SPATS2L, PTH1R, CNTNAP1,
RAD51D, PASK, ANAPC7, DQX1, SLC5A4, CCNI, ADGRL1, LNP1, ZNF7, OSBPL5, PFKFB2, PCDHB9, ARHGEF11, THOC5, H1-0, LMTK3, LOC100129321, ATP6V0E2-AS1, PPIAL4A, TMEM253, PIP5K1A, PAK6, RC3H2, CCL3L1, HRH2,
IARS2, LOC100132261, TMEM214, PLEKHA6, GNL3, PPP4R2, TTC14, SCAI, CA3, OTOP3, LPCAT4, KCNAB3, LOC100133131, LOC729313, WDR19, KLC4, PGBD4, NAPA, PEX16, ITIH4, AIM2, POLR3A, PIGB, TRIAP1, CTTNBP2,
ZNF584, DKFZp434L192, MRGBP, USP17L8, HCN1, CDK5RAP1, MIS18BP1, RPTOR, RRP12, SAT2, GSTK1, KNDC1, L2HGDH, LOC254028, LOC100131943

Low expression (758):
SH2B2, APOBEC3F, OSTCP1, FMC1, LENG9, RPL27A, OAZ3, TRIM6, LOC401242, PEX10, SOX3, EPS8L1, SLC25A53, KCNMB1, TRIM27, DHH, SMARCA5, LGR4, LILRA4, TCEA3, FLJ38379, LINC00847, OPRM1, RAMP2, TRIM35,
NFE2, WFS1, LOC284926, OR13C8, ART5, CASZ1, TAOK2, RABL3, CD164L2, ARHGEF5, GDNF, CNPY1, ENPP1, PRIM2, ZBTB3, FABP1, MANF, COMMD6, GRAMD2A, APOO, MRPL52, LOC440934, WTIP, GSC2, PDE6H,
ARFIP1, LINC00260, LOC100287525, SERF2, PRXL2C, LINC00938, NUSAP1, C22orf39, LRRC36, PKIB, CLASP1, ERBB2, KRTAP3-1, TMEM272, CETN3, LIM2, TK2, OR4X1, ALAS2, ZIC2, C12orf75, OTOS, SH2D6, POLR1HASP, ACSM2B,
LOC149351, S1PR2, IQGAP2, SAMD9, TPO, HBZ, ROPN1, CAPN8, SCN4A, LSM7, UGT2B10, ZNF784, MUC2, RSPH4A, SLPI, SYT9, CELF6, AGXT, TRIM72, PPARA, NAT8B, SLA, HNF1A, GPT, C6orf52,
ASIP, TXNRD3, ABCC6, APTX, MGA, MMAA, RPL17P50, LY6G6C, EIF4EBP1, CLTCL1, LINC01126, AKR1B10, RAVER2, LILRB3, FOXN3-AS1, SP5, FAM181A, WFDC3, PLIN5, GALR2, CLDND2, MCCD1, PEAR1, SHH, RASL12,
PHYHD1, CABP4, MYBPC2, ZNF285, PHOX2A, PRR5, H2BC13, IBA57, TJP3, SH2D3A, NXN, ZSCAN20, C8orf82, USP29, LINC03042, PLEKHO2, SLC5A10, ZNF219, B3GALT4, KRT9, AK9, HKDC1, LOC729887, MCUR1, ADAM6,
CAPSL, EIF5B, PLSCR4, SERPINB2, HBBP1, UGT1A9, CALHM3, FABP5P3, S100A5, CLCA1, CHRNB1, FOLR1, DDX52, TSHB, RTP2, ZNF816, CKS1B, RAB39A, SLC22A12, CABP7, PCSK5, ORM2, MYADM, FAM151A, MRAP,
COL8A1, NOX5, AMIGO2, FTMT, TOGARAM2, TRIM24, G6PC1, GFI1B, HTR6, METTL1, FZD7, CRNN, IRGC, IL27, CRACR2B, SAMD4A, NXT1, KRTAP13-1, DRC12, RAD51, ANGPT4, ANGPT2, STX17-AS1, UBA52, CRADD,
STK32B, MAGEB1, GMNC, LBX2-AS1, EZHIP, APOM, TIMM8B, ACSF2, MT1X, RAET1K, H2AC12, ASS1, DLEU1, UTP11, ROBO1, DEFA3, TRMT61A, SNTB1, S1PR3, COMP, HSD17B14, RHPN2P1, FOXA3, RCN1, RFLNB,
GIP, OR2T6, LPL, GGT8P, AXL, SIGMAR1, TDRD12, SLC12A4, DENND2B, GREM1, DSEL, SCNM1, FOXF2, FOXM1, LAMTOR2, CYB561A3, SMAD5-AS1, VANGL2, HCAR1, SNTG2, ZFP90, GLI2, RNGTT, C20orf144, SENP8,
DENND2D, DDAH2, NKX2-5, IL26, PON3, GLI1, HDLBP, TREX2, CHDH, MYO15B, ARHGAP12, P2RY2, DERL1, FZD1, OR2W3, FBXL13, PDIA4, UFD1, FBXO43, AJUBA, PCED1B, CGB5, JPH2, LETR1, OR2Y1,
C4BPA, ZNF763, RHOBTB3, TMEM52, CD99P1, BCORL1, PRKACG, MGST1, FAM8A1, FABP5, LOC440434, NIBAN2, TMEM120A, CSN1S1, IFI27L2, TSPO2, LGALS14, HMGN3, TMEM182, OR6V1, TUBB2B, EME2, KLK10, STGC3, TRAF3IP2,
WNT11, TMEM256, MYRFL, C8orf58, TYR, OR13C5, LOC100130100, RFPL4A, SOD3, GAREM2, DAPL1, PCBD1, CD63, MTMR8, TSPAN2, NID1, AGAP2-AS1, KIRREL1, LRRC3B, ZCCHC12, CD83, KIF20B, SMARCD3, ZC4H2, FAH,
SNAI2, TSACC, OR10A4, PRM2, SLC22A6, SCP2D1-AS1, ZKSCAN2, NDST4, RBM22, PHPT1, LOC100130987, LPP, C6orf132, DCDC2B, DRICH1, ETFB, STRA6, PTGER4P2-CDK2AP2P2, MIR99AHG, OR2T27, NHERF1, IGFN1, RTP5, TMEM150B, FGF3,
FLJ12825, SARDH, MYH15, DOK1, WWTR1, LINC02913, CSF3R, CDX1, TFDP2, CDRT4, DENND2C, CAPS, KCNJ1, CROT, EFEMP2, IGF2BP2, OR2A2, BCL7C, ALDH9A1, HCP5, CATSPER3, CLRN2, ZNF229, INO80B, NEDD1,
GJB2, TAT, ZDHHC12, CCDC148, RAB38, ZNF738, MIR17HG, LILRA3, SPATA31J1, OTULINL, ANP32E, RBAKDN, SOCS3, CES3, ABCB6, RGPD8, GPR148, S100A13, AK3, OR7C2, DAND5, PIP, PLIN4, ZNF737, TMC5,
PTGER4, ZNF840P, PDLIM3, LAMC2, SLC52A2, LHX8, ALDH3A2, FABP4, SNX2, LOC644135, SNRPG, RTBDN, B3GNT8, MTSS1, DHDDS, ALOX15, SLC44A2, LDHC, LOC642852, CYTIP, IFNA1, GPRIN2, DOLPP1, ZFP2, OPN1LW,
HNMT, MLC1, CNN3, LY6K, ZNRF4, TOMM20L, GOLPH3L, DUOXA1, ALKAL1, HSBP1, RNF32, ZNF788P, FNBP1L, OR2A14, FLJ38576, HAND2, TRPC2, TRIL, RELA, PLAAT5, RNF222, VAT1L, ESPN, P4HA1, SRSF9,
COXFA4L3, ZBTB9, RHPN2, HSD17B10, LINC00479, CCDC8, AK4, SLC22A1, MTHFD1L, C12orf56, KRABD5, FZD2, CPA3, PNPLA4, TESMIN, HOXC5, PKP3, LOC100288798, GALNTL6, MDFI, PPID, LOC100132062, PGCKA1, TALDO1, FMO2,
OTOF, AKR1C1, FAM194C, PHGR1, MEI1, KPLCE, PHKG1, SHANK2-AS3, PXDC1, DYTN, TPST1, TDRD9, CFAP107, LOC100131785, COG5, ACACB, OR6T1, C6orf118, TMEM220, KCTD12, MNX1, MYO1A, COX6B2, EXD1, LOC100133211,
KAAG1, ROBO3, MAP1LC3C, ZNF844, CR1, NDUFB4, RNASE2CP, HFM1, RAB34, BCLAF3, GABARAP, HEBP2, PSORS1C2, PHEX, OR8J1, SULF2, FMO5, LOC389033, JMJD1C-AS1, LGALS7B, TREX1, CASS4, TIMP4, EPS8, PGAP1,
PSTPIP1, CHRM4, TMEM37, FOXN4, GPR20, LOC100131582, BOC, DHRS4, CCDC50, APOBR, TMX1, EEF1AKMT3, SPINDOC, STK17A, BMP3, PSMG4, ESD, GTF2IRD2P1, DPEP1, RNF187, RFXANK, PTRHD1, GJA10, SEMG2, APOE,
KLK3, CHST9, PINLYP, DPH5, THAP8, MRGPRD, HIF3A, PP14571, H2AC21, CP, HNF1B, PRSS33, KRTAP21-2, BPHL, FKBP2, NGFR, TMEM255B, OSCAR, AAMDC, ARHGEF19, PYGO2, LINC02875, PTCHD1, C1orf226, ZNF185,
NEDD4, KRT78, C5orf15, LRP6, SSR4, SCPEP1, DUSP13B, KCNE2, OR1D2, ACR, CFAP300, GDF15, TTC38, CGB2, S100A6, DPEP2, TMEM45A, DNAJB7, TULP3, FABP7, RIPK2, ATPSCKMT, RAB13, NAP1L6P, PF4,
TSPAN12, PEX11G, HLA-K, CPLANE2, LOC554207, DIAPH3, DTNB, KRTAP20-1, SLC22A31, NELFE, ABRAXAS2, PRICKLE3, ZC3H12D, DMC1, GPR143, POLR2L, DHRSX, C7, CD300LB, PNP, FMO1, TUBB7P, DKFZP434F142, ZNF528, SNX33,
CLPSL1, GPR45, NKAIN4, OSGIN1, OLIG3, PARS2, SLC35G4, ZFP69, NHSL1, FAM180A, ATP5F1EP2, PERM1, TPT1P13, CALCA, MDK, EGFL8, PTH2, IL17RD, S100Z, GPX5, FGGY, BCKDHB, JAML, GPR160, FFAR4,
SFPQ, CTSG, MIR1-1HG, ABCA17P, HAMP, DUBR, H2AC7, GNA13, ACTG2, LINC02870, LGI4, PEMT, MANEAL, ABHD1, GBGT1, ACKR5, CALD1, PCDHB7, CFAP126, GLTPD2, A2ML1, TMCO2, ITGA5, TLCD1, SERPINI2,
EPPK1, GRB7, NRN1L, TNFSF14, HPGD, ERMAP, ACP6, CBS, GDPD2, DCAF8L1, VMO1, TBX21, PADI6, PYGL, SELENOK, MARVELD3, DNAJB11, CCDC112, NIBAN1, CLCN5, SWI5, CSAG4, GEMIN8P4, LOC100289143, CERT1,
SHISA6, SCGB3A2, SPPL2C, GJA1, KRTAP2-1, AMBP, ULBP1, TRMT2A, ZNF350, PCDHGB6, TERT, GPR152, KRTAP4-11, TSPAN32, TATDN2, TUBBP6, UFM1, WBP1, HCG9, ZNF486, SSBP1, TASL, TAS2R39, PHF10, C1orf210,
UQCC3, ATP2A3, SLAMF1, ZNF83, LINGO3, MSLN, VSIG2, CADM1, DNAH17, KRTAP6-2, NDUFB7, FNDC11, MAMSTR, POM121L8P, TIPARP, EDNRB, GALNT13, EXOC3L2, FLVCR1-DT, MUC1, USH1G, NUFIP2, DDR2, ALKBH7, LY6G5C,
CYP4F12, RDH10, JMJD7, ABHD2, ZCCHC9, LOC100286895, NRL, ARHGAP6
